Pathway: Bendroflumethiazide Action Pathway
Species: Rattus norvegicus
Database: PathWhiz, Enrichment Map gene sets
Identifier: PW000329
Note: members projected from human orthologs

Genes (29):
Slc12a3, Slc7a7, Slc38a4, Scnn1a, Slc1a1, Slc3a2, Atp1a3, Nr3c2, Atp1b2, Slc3a1, Atp1b1, Fxyd2, Slc22a2, Atp1a4, Atp1a1, Slc12a6, Slc12a1, Slc6a20a, Scnn1b, Atp1b3, Clcnkb, Atp1a2, Slc14a2, Slc7a9, Slc7a6,
Slc7a8, Slc22a6, Scnn1g, Slc7a5
